Set: CLOBAZAM
Species: Homo sapiens
Database: Harmonizome dataset DGIdb Drug Targets 2026
Link: https://dgidb.org/results?searchType=drug&searchTerms=CLOBAZAM
Set type: drug
Association: protein-drug associations by data aggregation and curation
Measurement: association by data aggregation

Genes (22):
- POR (cytochrome p450 oxidoreductase)
- SCN1A (sodium voltage-gated channel alpha subunit 1)
- GABRR2 (gamma-aminobutyric acid type A receptor subunit rho2)
- GABRR3 (gamma-aminobutyric acid type A receptor subunit rho3)
- GABRR1 (gamma-aminobutyric acid type A receptor subunit rho1)
- GABRQ (gamma-aminobutyric acid type A receptor subunit theta)
- GABRE (gamma-aminobutyric acid type A receptor subunit epsilon)
- GABRG1 (gamma-aminobutyric acid type A receptor subunit gamma1)
- GABRD (gamma-aminobutyric acid type A receptor subunit delta)
- GABRB3 (gamma-aminobutyric acid type A receptor subunit beta3)
- GABRB1 (gamma-aminobutyric acid type A receptor subunit beta1)
- GABRG2 (gamma-aminobutyric acid type A receptor subunit gamma2)
- GABRP (gamma-aminobutyric acid type A receptor subunit pi)
- GABRB2 (gamma-aminobutyric acid type A receptor subunit beta2)
- GABRG3 (gamma-aminobutyric acid type A receptor subunit gamma3)
- GABRA4 (gamma-aminobutyric acid type A receptor subunit alpha4)
- GABRA6 (gamma-aminobutyric acid type A receptor subunit alpha6)
- GABRA3 (gamma-aminobutyric acid type A receptor subunit alpha3)
- GABRA5 (gamma-aminobutyric acid type A receptor subunit alpha5)
- GABRA2 (gamma-aminobutyric acid type A receptor subunit alpha2)
- GABRA1 (gamma-aminobutyric acid type A receptor subunit alpha1)
- CYP2C19 (cytochrome P450 family 2 subfamily C member 19)
